Compound: GW435821X
Species: Homo sapiens
Database: Probes & Drugs

Targets (20):
- ACVR2B (activin A receptor type 2B): inhibitor; biochemical pActivity 7.58
- CDK6 (cyclin dependent kinase 6): inhibitor; biochemical pActivity 6.92
- NQO1 (NAD(P)H quinone dehydrogenase 1): inhibitor; biochemical pActivity 5.94
- MAP2K2 (mitogen-activated protein kinase kinase 2): inhibitor; biochemical pActivity 6.75
- TESK2 (testis associated actin remodelling kinase 2): inhibitor; biochemical pActivity 5.9
- BMPR1A (bone morphogenetic protein receptor type 1A): inhibitor; biochemical pActivity 5.92
- ACVR1 (activin A receptor type 1): inhibitor; biochemical pActivity 6.97
- TNIK (TRAF2 and NCK interacting kinase): inhibitor; biochemical pActivity 5.62
- RIPK2 (receptor interacting serine/threonine kinase 2): inhibitor; biochemical pActivity 7.01
- RIOK2 (RIO kinase 2): inhibitor; biochemical pActivity 5.64
- PKMYT1 (protein kinase, membrane associated tyrosine/threonine 1): biochemical pActivity 6.06; cellular pActivity 5.35
- PRKCI (protein kinase C iota): inhibitor; biochemical pActivity 5.64
- PDGFRB (platelet derived growth factor receptor beta): inhibitor; biochemical pActivity 5.8
- RAF1 (Raf-1 proto-oncogene, serine/threonine kinase): biochemical pActivity 6.8
- IKBKE (inhibitor of nuclear factor kappa B kinase subunit epsilon): inhibitor
- PRKCZ (protein kinase C zeta): inhibitor; biochemical pActivity 5.83
- PTK6 (protein tyrosine kinase 6): inhibitor; biochemical pActivity 5.84
- TP53RK (TP53 regulating kinase): inhibitor; biochemical pActivity 5.84
- NNT (nicotinamide nucleotide transhydrogenase): inhibitor; biochemical pActivity 5.7
- MAP2K5 (mitogen-activated protein kinase kinase 5): inhibitor; biochemical pActivity 5.59
